# Plasmablast, Palatine tonsil, Lymphoma

Organism: Homo sapiens
Source: CellMarker 2.0
Tissue: Palatine tonsil
Condition: Lymphoma

Marker genes (3):
- XBP1 (X-box binding protein 1): experiment (PMID 32603407)
- CD9 (CD9 molecule): experiment (PMID 32603407)
- PRDM1 (PR/SET domain 1): experiment (PMID 32603407)

Cell Ontology: CL:0000980
Papers: Single-cell analysis of germinal-center B cells informs on lymphoma cell of origin and outcome. The Journal of experimental medicine 2020 (PMID 32603407)
